# antigen processing and presentation of peptide antigen via MHC class I

Organism: Canis lupus familiaris
Source: Gene Ontology annotations
Aspect: biological process
Evidence codes: IEA electronic annotation

The process in which an antigen-presenting cell expresses a peptide antigen on its cell surface in association with an MHC class I protein complex. Class I here refers to classical class I molecules.

Genes annotated directly (2):
- TAPBP (TAP binding protein): involved in, IEA
- ERAP1 (endoplasmic reticulum aminopeptidase 1): involved in, IEA

Further genes annotated to more specific terms (19):
A0A8I3RZ11 A0A8I3NRG2 TAP2 P18466 A0A8I3S4T9 LOC119876868 IFI30 AZGP1 FCER1G DLA-12 PDIA3 MFSD6 A0A8I3P952 B2M DLA-79 LOC100683099 TAPBPL DLA88 CALR

Identifier: GO:0002474
Synonyms: peptide antigen processing and presentation via MHC class I
Parent terms: is a antigen processing and presentation of peptide antigen
Child terms with annotated genes: peptide antigen assembly with MHC class I protein complex (5); antigen processing and presentation of endogenous peptide antigen via MHC class I (14); antigen processing and presentation of exogenous peptide antigen via MHC class I (3)
